Chromosome Xq28 Duplication Syndrome
Homo sapiens, Rat Genome Database disease ontology annotations

Identifier: DOID:9005521
Synonyms: GDI1 duplication syndrome
Parent terms: is a X-linked monogenic disease; is a chromosomal duplication syndrome; is a intellectual disability; is a Facies; is a Sex Chromosome Disorders; is a Craniofacial Abnormalities
Evidence codes: IAGP association of genotype and phenotype

Genes annotated directly (1):
- SPANXN1 (SPANX family member N1): IAGP from ClinVar
